Organism: Mus musculus
Source: MSigDB 2026.2.Mm, GO molecular function

Members (15):
Anxa11 Map1lc3a Esyt3 Gabarapl1 Cd300a Trem2 Esyt1 Gabarap Mfge8 Esyt2 Nf1 Map1lc3b Pemt Gabarapl2 Pltp

Set: GOMF_PHOSPHATIDYLETHANOLAMINE_BINDING
phosphatidylethanolamine binding
Exact source: GO:0008429
